# CORVET complex

Organism: Danio rerio
Source: Gene Ontology annotations
Aspect: cellular component
Evidence codes: IBA biological aspect of ancestor

A multimeric protein complex that acts as an endosomal tethering complex (CORVET = class C core vacuole/endosome tethering) by cooperating with Rab GTPases to capture endosomal vesicles and trap them prior to the action of SNAREs; the complex is involved in endo-lysosomal biogenesis and required for transport between endosome and vacuole. The Saccharomyces cerevisiae complex contains Vps8p, Vps3p, Pep5p, Vps16p, Pep3p, and Vps33p.

Genes annotated directly (3):
- vps33b (VPS33B late endosome and lysosome associated): part of, IBA
- vps33a (VPS33A core subunit of CORVET and HOPS complexes): part of, IBA
- tgfbrap1 (transforming growth factor, beta receptor associated protein 1): part of, IBA

Identifier: GO:0033263
Parent terms: is a vesicle tethering complex; part of endosome
